axon regeneration (GO:0031103)
Danio rerio, FishEnrichr library GO Biological Process 2018

Set type: genes annotated to a Gene Ontology biological process

Genes (15):
- ascl1a (achaete-scute family bHLH transcription factor 1a)
- cnp (2',3'-cyclic nucleotide 3' phosphodiesterase)
- dcc (DCC netrin 1 receptor)
- dpysl2b (dihydropyrimidinase like 2b)
- gap43 (growth associated protein 43)
- hmgb1a (high mobility group box 1a)
- l1camb (L1 cell adhesion molecule, paralog b)
- lgmn (legumain)
- lingo1a (leucine rich repeat and Ig domain containing 1a)
- mcamb (melanoma cell adhesion molecule b)
- neurog1 (neurogenin 1)
- ptena (phosphatase and tensin homolog A)
- rtn4b (reticulon 4b)
- sema4d (sema domain, immunoglobulin domain (Ig), transmembrane domain (TM) and short cytoplasmic domain, (semaphorin) 4D)
- tncb (tenascin Cb)
